HEXA
Homo sapiens, miEAA, NPInter mature

microRNAs (26):
- hsa-miR-1265
- hsa-miR-588
- hsa-miR-615-3p
- hsa-miR-132-3p
- hsa-miR-520a-3p
- hsa-miR-3115
- hsa-miR-514a-3p
- hsa-miR-1231
- hsa-miR-657
- hsa-miR-516b-3p
- hsa-miR-525-3p
- hsa-miR-514b-3p
- hsa-miR-636
- hsa-miR-1538
- hsa-miR-4327
- hsa-miR-3173-3p
- hsa-miR-221-3p
- hsa-miR-3180-3p
- hsa-miR-516a-3p
- hsa-miR-654-3p
- hsa-miR-196a-3p
- hsa-miR-3157-5p
- hsa-miR-3144-3p
- hsa-miR-616-3p
- hsa-miR-196b-3p
- hsa-miR-3177-3p
